Kinase: BUB1B (BUB1 mitotic checkpoint serine/threonine kinase B)
Species: Homo sapiens
Database: KEA3, GTEx.coexp library
Content: genes co-expressed with the kinase across GTEx samples

Co-expressed genes (300):
ACTL6A, ALYREF, ARHGAP11A, ASF1B, ASPM, ATAD2, ATAD5, AUNIP, AURKA, AURKB, BEND4, BIRC5, BORA, BRCA1, BRCA2, BRIP1, BUB1, BUB3, C18orf54, C3orf38, C4orf46, C5orf34, CAPRIN1, CBX3, CCDC138,
CCDC150, CCDC18, CCDC34, CCDC77, CCNA2, CCNB1, CCNB2, CCNE1, CCNF, CCT2, CDC20, CDC25A, CDC25C, CDC45, CDC6, CDCA2, CDCA3, CDCA5, CDCA8, CDK1, CDKN3, CDT1, CENPA, CENPE, CENPF,
CENPH, CENPI, CENPK, CENPL, CENPM, CENPU, CENPW, CEP152, CEP55, CEP72, CHAF1A, CHEK1, CIP2A, CKAP2, CKAP2L, CKS2, CLSPN, CNOT1, CNOT9, CNTRL, CPSF3, CSE1L, CSNK1G1, CSTF3-DT, DBF4,
DBF4B, DDIAS, DDX39A, DEPDC1, DEPDC1B, DIAPH3, DLGAP5, DMC1, DNMT1, DSN1, DTL, E2F1, E2F7, ECT2, EME1, ERCC6L, ESCO2, EXO1, EXOSC3, EXOSC9, EZH2, FAM111B, FANCA, FANCB, FANCD2,
FANCI, FANCM, FBXO43, FBXO5, FEN1, FIP1L1, FIRRM, FOXM1, G2E3, GEN1, GINS1, GINS2, GINS4, GMPS, GSTCD, GTSE1, H2AZ1, HASPIN, HAUS6, HAUS8, HELLS, HJURP, HMGB2, HMMR, HROB,
HYLS1, IL4I1, ILF2, INTS7, IQGAP3, KDM1A, KHSRP, KIAA0586, KIF11, KIF14, KIF15, KIF18A, KIF18B, KIF20A, KIF20B, KIF23, KIF24, KIF2A, KIF2C, KIF4A, KIFC1, KNL1, KNTC1, KPNA2, KPNB1,
LINC01572, LMNB2, LRR1, MAD2L1, MASTL, MCM10, MCM2, MCM3, MCM4, MCM5, MCM6, MCM7, MCM8, MELK, MIS18A, MKI67, MMS22L, MND1, MSH5, MTFR2, MYBL2, NCAPD2, NCAPG, NCAPG2, NCAPH,
NDC1, NDC80, NEIL3, NEK2, NPM1, NSD2, NUDT1, NUF2, NUP155, NUP188, NUP205, NUP62, NUSAP1, OIP5, ORC1, ORC6, PAICS, PBK, PCLAF, PCNA, PIF1, PIMREG, PKMYT1, PLK1, PLK4,
POC1A, POLD1, POLE2, POLQ, POLR2D, PRC1, PRIM1, PRKDC, PRR11, PSMC3IP, PSMG1, PTTG1, RACGAP1, RAD17, RAD51, RAD51AP1, RAD54B, RAD54L, RAN, RANBP1, RCC1, RFC3, RFC4, RFWD3, RMI2,
RNASEH2A, RRM2, RTTN, RUMY1, RUMY2, RUMY4, SASS6, SENP1, SGO1, SGO2, SHCBP1, SKA1, SKA3, SLBP, SMC2, SMC3, SMC4, SMC6, SNRPD1, SPAG5, SPC24, SPC25, SPDL1, STIL, STRBP,
SUPT16H, SUV39H2, SUZ12, TCF3, TDP1, TEDC2, TEX9, TFAM, TFDP1, TICRR, TIMELESS, TIPIN, TK1, TMEM277P, TMPO, TMPO-AS1, TONSL, TOP2A, TOPBP1, TPX2, TRAIP, TRIP13, TROAP, TTK, TYMS,
UBE2C, UBE2S, UBE2T, USP1, UTP18, VASH2, VRK1, WDHD1, WDR54, WDR76, XPO5, XRCC2, XRCC6, YEATS4, ZBTB32, ZGRF1, ZNF318, ZNF367, ZNF492, ZNF695, ZNF724, ZNF730, ZWILCH, ZWINT, ZYG11A
